Relations of Homo sapiens RPSAP15 in curated interaction databases, through Pathway Commons

RPSAP15 interacts with CAND1 (BioGRID) [PMID 21145461]; COPS5 (BioGRID) [PMID 21145461]; CRBN (BioGRID) [PMID 26990986]; CUL1 (BioGRID) [PMID 21145461]; CUL3 (BioGRID) [PMID 21145461]; EWSR1 (BioGRID) [PMID 24999758]; HNF1A (BioGRID) [PMID 18160415]; SMAD3 (BioGRID) [PMID 18729074].